Organism: Homo sapiens
Source: Probes & Drugs

Targets (7):
- HTR1D (5-hydroxytryptamine receptor 1D): cellular pActivity 6.78
- HTR7 (5-hydroxytryptamine receptor 7): biochemical pActivity 7.33; cellular pActivity 6.78
- HTR2B (5-hydroxytryptamine receptor 2B): cellular pActivity 6.97
- HTR6 (5-hydroxytryptamine receptor 6): cellular pActivity 6.96
- HTR1E (5-hydroxytryptamine receptor 1E): cellular pActivity 6.05
- HTR2A (5-hydroxytryptamine receptor 2A): cellular pActivity 6.8
- HTR2C (5-hydroxytryptamine receptor 2C): cellular pActivity 6.53

Compound: PD133264
